# S-linalool synthase activity

Organism: Arabidopsis thaliana
Source: Gene Ontology annotations
Aspect: molecular function
Evidence codes: IDA direct assay; IEA electronic annotation

Catalysis of the reaction: geranyl diphosphate + H2O = (S)-linalool + diphosphate.

Genes annotated directly (1):
- TPS14 (terpene synthase 14): enables, IDA PMID:12566586; IEA

Identifier: GO:0034007
Parent terms: is a carbon-oxygen lyase activity, acting on phosphates
